dimeric IgA immunoglobulin complex (GO:0071750)
Homo sapiens, miEAA, GO Annotations indirect mature

microRNAs (1):
hsa-miR-155-5p
